Organism: Homo sapiens
Source: Alliance of Genome Resources disease annotations
Evidence codes: IAGP association of genotype and phenotype; IDA direct assay; IEP expression pattern

Associated genes (18):
- CCND3 (cyclin D3): marker, IEP PMID:14751136
- SPARC (secreted protein acidic and cysteine rich): implicated, IDA PMID:16434596
- ERAP1 (endoplasmic reticulum aminopeptidase 1): implicated, IAGP PMID:19202550
- FGFR3 (fibroblast growth factor receptor 3): implicated, IAGP PMID:10471491; IAGP PMID:11114733
- EFEMP2 (EGF-like fibulin extracellular matrix protein 2): marker, IEP PMID:24737201
- BAK1 (BCL2 antagonist/killer 1): implicated, IAGP PMID:12771926
- GSTM1 (glutathione S-transferase mu 1): implicated, IAGP PMID:10813720
- PTK2 (protein tyrosine kinase 2): marker, IEP PMID:14675348
- H19 (H19 imprinted maternally expressed transcript): marker, IEP PMID:11997082
- CD9 (CD9 molecule): marker, IEP PMID:14695144
- APEX1 (apurinic/apyrimidinic endodeoxyribonuclease 1): implicated, IAGP PMID:19202550
- TAP2 (transporter 2, ATP binding cassette subfamily B member): implicated, IAGP PMID:17366619
- TK1 (thymidine kinase 1): marker, IEP PMID:11474248
- PTGS1 (prostaglandin-endoperoxide synthase 1): marker, IEP PMID:16803521
- GSTT1 (glutathione S-transferase theta 1): implicated, IAGP PMID:10813720
- MGMT (O-6-methylguanine-DNA methyltransferase): implicated, IAGP PMID:17234722
- BAG1 (BAG cochaperone 1): marker, IEP PMID:10047462
- TSG101 (tumor susceptibility 101): implicated, IDA PMID:10600297; IDA PMID:10505033

Further genes annotated to more specific terms (26):
- MIR21 (microRNA 21)
- CD82 (CD82 molecule)
- FGF7 (fibroblast growth factor 7)
- TP53 (tumor protein p53)
- CSF1R (colony stimulating factor 1 receptor)
- TNFSF4 (TNF superfamily member 4)
- ADAR (adenosine deaminase RNA specific)
- TFF1 (trefoil factor 1)
- SPINK1 (serine peptidase inhibitor Kazal type 1)
- TFRC (transferrin receptor)
- BIRC2 (baculoviral IAP repeat containing 2)
- FOXP3 (forkhead box P3)
- PDPN (podoplanin)
- SMAD3 (SMAD family member 3)
- TIMP2 (TIMP metallopeptidase inhibitor 2)
- CCR4 (C-C motif chemokine receptor 4)
- BAX (BCL2 associated X, apoptosis regulator)
- BRIP1 (BRCA1 interacting DNA helicase 1)
- TNFRSF4 (TNF receptor superfamily member 4)
- STK11 (serine/threonine kinase 11)
- FOS (Fos proto-oncogene, AP-1 transcription factor subunit)
- CCL22 (C-C motif chemokine ligand 22)
- TYMP (thymidine phosphorylase)
- TMBIM6 (transmembrane BAX inhibitor motif containing 6)
- MIR31 (microRNA 31)
- FOSL1 (FOS like 1, AP-1 transcription factor subunit)

Disease: cervix carcinoma
A cervical cancer that is located in the cervix uteri or located in the cervical area and that has material basis in abnormally proliferating cells derives from epithelial cells.
Identifier: DOID:2893
Synonyms: carcinoma cervix uteri; carcinoma of cervix; carcinoma of the cervix uteri; cervical carcinoma
Parent terms: is a carcinoma; is a cervical cancer
Child terms with annotated genes: cervical adenocarcinoma (5); cervical squamous cell carcinoma (22)
